Organism: Danio rerio
Source: FishEnrichr library GO Biological Process GeneRIF Predicted zscore
Set type: genes predicted for the term from their co-expression with genes already linked to it

Genes (45):
- lzts2a (leucine zipper, putative tumor suppressor 2a)
- itgb8 (integrin subunit beta 8)
- gas6 (growth arrest specific 6)
- shhb (sonic hedgehog signaling molecule b)
- hey2 (hes related family bHLH transcription factor with YRPW motif 2)
- neurod1 (neuronal differentiation 1)
- slc24a5 (solute carrier family 24 member 5)
- klf6a (KLF transcription factor 6a)
- pyroxd1 (pyridine nucleotide-disulphide oxidoreductase domain 1)
- ghra (growth hormone receptor a)
- cct2 (chaperonin containing TCP1, subunit 2 (beta))
- furina (furin, paired basic amino acid cleaving enzyme a)
- fignl1 (fidgetin like 1)
- oca2 (oculocutaneous albinism II)
- jag1b (jagged canonical Notch ligand 1b)
- atp6v1h (ATPase H+ transporting V1 subunit H)
- mapk3 (mitogen-activated protein kinase 3)
- trpm7 (transient receptor potential cation channel, subfamily M, member 7)
- ptprub (protein tyrosine phosphatase receptor type Ub)
- stra6 (signaling receptor and transporter of retinol STRA6)
- rab11a (RAB11a, member RAS oncogene family)
- ephb4b (eph receptor B4b)
- wnt2 (wingless-type MMTV integration site family member 2)
- mitfa (melanocyte inducing transcription factor a)
- kita (KIT proto-oncogene, receptor tyrosine kinase a)
- iars1 (isoleucyl-tRNA synthetase 1)
- pmelb (premelanosome protein b)
- sfrp5 (secreted frizzled-related protein 5)
- pmela (premelanosome protein a)
- gna13b (G protein subunit alpha 13b)
- vax1 (ventral anterior homeobox 1)
- tspan36 (tetraspanin 36)
- cdo1 (cysteine dioxygenase, type I)
- sema3d (sema domain, immunoglobulin domain (Ig), short basic domain, secreted, (semaphorin) 3D)
- nme2b.1 (NME/NM23 nucleoside diphosphate kinase 2b, tandem duplicate 1)
- gja4 (gap junction protein alpha 4)
- diras1b (DIRAS family GTPase 1b)
- eif3ha (eukaryotic translation initiation factor 3, subunit H, a)
- atp1a1a.1 (ATPase Na+/K+ transporting subunit alpha 1a, tandem duplicate 1)
- atp6v0ca (ATPase H+ transporting V0 subunit ca)
- bace2 (beta-secretase 2)
- pin1 (peptidylprolyl cis/trans isomerase, NIMA-interacting 1)
- wnt9a (wingless-type MMTV integration site family, member 9A)
- psen2 (presenilin 2)
- slc45a2 (solute carrier family 45 member 2)

Set: vacuolar transport (GO:0007034)
